Factor: JUNB (JunB proto-oncogene, AP-1 transcription factor subunit) (part 3 of 6)
Species: Homo sapiens
Database: GTRD 20.06
Method: at least one ChIP-seq meta-cluster of the factor in the promoter, -1000 to +100 bp from the transcription start site

Bound genes, continued:
KIFC1 GPD2 LOC105371083 RPL4P6 GAR1 SNORD54 HDAC4 NEK11 ABCC10 IFT56 CDNF NGEF AC016526.4 TRBV20-1 TLCD4-RWDD3 RN7SL181P H4C11 ENSG00000240338 C8orf76 SMURF1 ENSG00000253330 AC009812.1 ENSG00000251209 HSD3B7 PARP6
CCDC137P1 MPPE1 HEATR1 APEH ADGRL4 LINC01513 RNU6-768P DGKH AC009163.7 DTX3L TSHR DDX39A PSMC2 SNAPC3 NDUFAF1 ATP5F1D ENSG00000259300 TRIR ENSG00000232807 LIPT1 ASB16-AS1 ZNF32 ENSG00000254853 TSLIG2 AC119424.1
PALM3 CPAP PFDN4 GARRE1 EHHADH DHX58 LIN37 LINC01778 TCTN1 RBM25 LYPD3 ZPBP2 AL355001.2 HSD52 ACAP2 IGLVV-66 EXT1 RSPRY1 CCDC138 BLCAP TESC CLDND1-AS1 CERS5 GPM6A CSNK1A1
S100A11 TLE6 CLDN10 EIF4E UNC93B1 MIR4425 AC022154.1 FRG1CP SLC25A23 APIP GLS B4GALT6 AC019197.1 RN7SKP57 RAB27B FARS2 ERP44 POT1 ITFG2-AS1 AC068880.3 SLC30A6 SLC30A5 CCT8 STAU1 FAM81B
RTTN ENSG00000261635 ANKRD39 AIDA PCM1 LINC01258 RND2 STAG3L3 ENSG00000238066 AC079305.1 ENSG00000250815 KIAA0753 AC068205.1 ARHGEF16 HSPA5 CHMP3-AS1 PRMT9 RNU6-1168P ZNF189 ENSG00000227096 TMEM233 AC005786.2 TTC5 ARL6IP6 AC027271.1
PLEKHM3 ECHDC2 GPR78 ARMCX3 IL23A KRTAP4-2 NAXE ENSG00000175779 SETD2 SERPINB6 DRP2 PPIC EN1 GLI2 APCDD1L RHPN2 AL160411.1 MTCL1 AC084116.1 SNORA21 NDUFS8 MRFAP1 AL359081.1 ZFHX4-AS1 ENSG00000254732
TSHZ1 FAM120A PPP1R3E C2orf42 VRK1 ENSG00000231154 RN7SKP2 CD164 CHCHD2 FAM120AOS GFI1B GNB1-DT CDIP1 CNDP2 LUCAT1 SOCS7 SNRNP200 RHOC RNU6-1014P ZNF816-ZNF321P ENSG00000227425 H1-1 FBXL19-AS1 TTC23L WAC
P4HTM AP2A2 DCAF17 ENSG00000232912 AC017015.2 TGIF1 PYGO2 DIABLO AC104063.1 TARS1 NAB1 XYLT2 NANS KLHDC4 KIRREL3 CIT LNCATV LINC00662 AC091212.1 SFT2D3 AL160408.3 CYB561D2 SP4 FAM168A BRAT1
DCUN1D4 EPN2 CNTN4 TMEM33 AC020659.2 ENSG00000254638 STAU2-AS1 PPIH PROCR TAF4B STYK1 RPL32P23 MIR7-3HG AC069213.1 TARBP1 SGTA RN7SL521P ZNF736 HERC5 ZDHHC24 ATP6V1E1 AC010654.1 MXRA7 PCGF1 ZNF292
ANKRD53 GAREM2 ENSG00000283580 NCOA7 PSMD3 LOC107986277 GSR SDR39U1 MIR30A AL021707.3 FYRD1 C6orf52 LOC124909446 ZFAND2A-DT AC017076.1 LINC01821 FCRL1 AC034206.1 MVD LRRC47 UMPS LOC124900414 NOL9 MON1B RNU6-943P
MITF ANKS1B MIR6855 FAM50B RGS13 CCNB1IP1 AC107074.1 ZFAND2A PPP3CB-AS1 AC011481.1 TMEM60 C19orf81 AFF1 TMTC3 AC091965.4 AP001178.1 S100A3 RNU5B-4P LOC124906348 MIR4526 IGBP1 ENSG00000279673 PUS3 BMP2K ATP2C2
XNDC1N SLC38A2 ATP6V0CP3 TMEM160 FBXL3 FRAT2 ENSG00000279362 ENSG00000254887 NECTIN2 ERCC5 ENSG00000279859 EIF4ENIF1 URM1 ENSG00000230258 ABLIM1 CSF2RB ZNF443 CST4 MMP15 TANGO2 SNAP25 CFAP73 ENSG00000229970 AC009127.1 RNU6-1300P
POC5 ENSG00000260443 AC026803.2 AL445471.2 ENSG00000145075 ZSCAN5A-AS1 BLTP2 CYP2B7P FBXO38 ENSG00000241385 ABCA9 ENSG00000196826 EYA2-AS1 LINC02909 DNAJA4 NIPA2 YARS2 NELFE LINC00473 HMGXB3 SMN2 VPS13A CFAP36 SUSD1 ENSG00000270605
H1-4 PDHX C2orf92 HES4 ENSG00000269533 MED9 ENSG00000235151 ANXA6 ENSG00000232117 CDC25C EXPH5 AC018653.3 ACACA CYTH1 ENSG00000248101 GPA33 KBTBD3 LINC02843 SUCLA2P2 OSBP NNMT C3orf52 INHA RNY1 HMGN4
ENSG00000254450 TIPARP ENSG00000267321 NEK2 ENSG00000250835 TMEM141 RNY1P1 MIR132 ENSG00000257345 PRMT1 NF1 TMEM182 RPL34P32 ENSG00000273257 ANKRD54 ENSG00000167807 VNN1 ENSG00000270714 ENSG00000196096 KIF22 ENSG00000236617 CSNK2A2IP LRP6 TSC1 ERP29
SNRPD1 RPL7AP83 AL136146.2 BMP4 ENSG00000278004 TOR1B CHMP6 MIR4802 ENSG00000232787 ELOC SLC27A1 ENSG00000280187 HES2 FCAR TAS1R1 TMEM230 DCAF4L2 CHCHD1 SF3B3 CNOT6 NCEH1 GLT8D2 HSPD1 SEC23A LOC124900406
ACOT7 EYS USP8 PIK3IP1 LETM1 ABHD14A-ACY1 RN7SL369P FBXO8 RND1 ROPN1L SNX30 IL6R-AS1 AC007671.1 YTHDC2 ENSG00000213172 ENSG00000254328 PSMG3 ENSG00000274150 LOC101927702 ABRACL NUS1 MAP2K3 LAMA5 PRPF31 ZC3H12B
RN7SL244P MRPL57 GHRHR CFAP69P1 ENSG00000220871 TGOLN2 RDXP3 LINC00706 USB1 CCDC51 ENSG00000238223 FAM180A MAP7D3 PROSER2 ICAM5 ADAM15 AGPAT3 GBP1 ESF1 MIR4795 NMI GPT2 KPNA5 ARIH2 HHAT
AC145207.2 ENSG00000245261 AKNAD1 ENSG00000220347 TSPAN31 ENSG00000267452 RSRC2 PABPN1 ENSG00000231793 AC008735.2 AC145285.6 PPP2R2C MAEL RNU4ATAC GPR156 ZNF280D NUTM1 DCP2 TMED5 SCARNA17 NISCH ZCCHC2 ENSG00000231210 GAPLINC C1orf198
BTAF1 ERG MIR5188 SUGT1P3 MAFG-AS1 NIT2 POLR1C AL138831.1 C16orf54 LOC127814295 MIR4530 AL109945.1 AL138966.2 AGT MILR1 CYB5D2 ENSG00000237831 HAVCR2 IL11 NXPE3 FMO1 NTAQ1 S100A16 CYP2W1 ITGB1BP2
SLPI INPP5E AP000942.2 ENSG00000235945 SLC67A2 HNRNPA1 ENSG00000277752 SNORA14A ZBED3-AS1 PGS1 MTATP6P31 KRTAP3-1 RPRD1A PPP1R13L PES1P1 EFNA4 GORASP1 HECA CDK2 MEIS2 POR SNAPIN AL022313.2 LINC01767 LRIG2-DT
B4GAT1 NPM3 AC027045.2 ATP6V0A2 HOXA10-HOXA9 ENSG00000267484 ZNF154 RPS21 CLCN3 LDLRAD2 MORC2-AS1 RPL28 PPIAP68 HNF1A KCNJ10 ARMC6 STMN3 LINC02280 FUT3 WDR43 NDRG1 SZT2 IGHV1-67 SAMD7 ANKRD16
AC025423.1 DPY19L2 NAGK LIME1 ENSG00000257989 LINC01433 NDUFAF5 C2-AS1 AC121757.1 LOC124904634 NLRC3 LINC01108 TBC1D4 LOLI1 DCAKD LINC02352 ENSG00000231471 ENSG00000260498 GZMOP ENSG00000256861 ENSG00000271248 CEP85L AIMP2 MTMR1 ARHGDIB
AP1S2 MPO COPZ1 CCND3 PSMD1 CD300E ENSG00000235214 STIM1 ISCA2 MT-TR OLMALINC MIPOL1 FRG1 SRSF8 HSD11B1L TRIB3 FNIP2 H3P15 NFIA-AS1 LINC01098 DNAJC25-GNG10 KRIT1 CATSPER2P1 SLC35B2 AC020922.4
MIR1293 TSC2 HCG9 ENSG00000274732 MTRR GDF5 LRRC77P RPAP3 SLC2A8 ENSG00000197912 TBC1D10B EBLN3P IRX4 TXNDC11 SNORD15B NR1H2 RN7SL632P MIR301B UHRF2 UFSP1 GCDH RN7SL679P THAP11 ENSG00000258373 IL23R
ENSG00000255819 LDAF1 ZNF277-AS1 DCAF1 ZNF557 NTAN1P2 TXNIP TTC21B DDX11-AS1 DNAH8 DBN1 MYO18A SUV39H1 AC104564.3 TRAJ61 SRRM2 IFT25 SYNGR2 ANKRD36BP2 ENSG00000266913 DPYSL2 CTDSP2 ANKMY2 ETNK1-DT RNU6ATAC39P
DEF6 LLGL2 ENSG00000237797 LINC01711 SNHG4 SLC25A51 SKP1P5 OR5AL2P ENSG00000233664 SMC1A ENSG00000224238 DLGAP1-AS6 GOSR1 IGHV1-14 BSCL2 LTA4H RHOT2 ANKRD55-AS1 ENSG00000277718 PMF1-BGLAP DPH5-DT ZSWIM2 PIK3AP1 FRMD5 UNC50
ABHD2 PRDX6 HABP4 AL049775.2 TMTC4 SELENOK ICAM3 EPB41L1 MIR4276 MIS18BP1 RPS23P3 ZCCHC7 MAN1A2 SLC25A12 ZEB1 DRC2 C19orf84 TTYH1 DUSP5 ENSG00000254536 SIRT6 OGFOD1 ENSG00000259354 ENSG00000249776 OSBPL10
PDE4D ZNF827 AC011518.1 ENSG00000278013 MIR1208 AMDHD1 FCRLB FAM218A ENSG00000250247 ZNF382 BTBD10 MEPCE SMARCAD1-DT NRG1 LIPT2-AS1 ENSG00000205754 C4orf36 CCDC190 LMTK3 IDUA RTBDN-AS1 AARS2 TBC1D16 MIR194-2HG CELSR1
ZDHHC9 DEMA1 TACC1 ENSG00000258384 SPTBN1 ENSG00000230731 CCAR1 SREK1 AC104785.1 SCARNA2 ZNF132 AC008763.1 ITGA9-AS1 MAP1B ENSG00000239911 CCZ1P1 HES1 FBXO9 VWA5B2 MYNN EGFLAM-AS1 TOP2B MAGEB2 SLC66A1 DTL
NDUFA8 NDUFA12 LRRC59 TSKU ENSG00000248457 LRRTM3 PET100 GPR3 DHH-AS1 FDPSP9 THAP10 PRAF2 AREG ATP5F1B SYNE2 MINPP1 C8orf88 SLFN13 NALT1 ENSG00000229291 ZBTB26 GIRGL PXMP2 RPS10P1 ENSG00000248942
DCAF15 NEDD1 TUBB2A DLG3-AS1 PTGES2 RIC8B ZFC3H1 PCNT TRIM38 PHRF1 RHEBL1 RNU6-662P BCDIN3D UBAP2 FRMD8 AC011511.3 AL354994.1 OSER1-DT MRPL37 AC091564.2 RGS22 RN7SL300P TEC ENSG00000249956 MLX
C1D ENSG00000176124 RPS21-DT AC135050.5 HDGFL2 PPP1R14A AL590666.3 RAB17-DT ENSG00000233487 PPP4R3B LYPD5 ANTXR2 SSTR5 CYP1B1 AC006449.2 TZMP1 TBL3 ALKBH4 RNU6-153P ZNF697 ZNF276 MIR1206 CMTM4 ENSG00000249372 ENSG00000251187
RELB RUVBL1 ZMIZ1-AS1 FOXD1 ENSG00000244300 DDX19A NDUFA13 ZNF843 ZC3H13 AC093904.1 STOML1 ALDH1B1 UBE2R2-AS1 DST PLCH1 PNPLA4 AP005131.4 ESD ARID2 RBM12B-DT NBPF1 CPEB1 ENSG00000262408 GUK1 FBXO16
RLIG1 RPL23AP66 SEC23A-AS1 SLC11A2 UBL5 DEFB135 ENSG00000267314 DGKB ZNF141 TTC36-AS1 TBL1X ITPKA FIGNL1 AKR1B10 CIAO2A FBP1 ENSG00000227492 TRAJ43 CEP112 TYSND1 RSBN1 MRPL40 PLXND1 RNA5SP199 LRRC32
UBFD1 ENSG00000266256 ENSG00000196741 RNU6-948P ENSG00000256100 AC103740.2 UQCC4 TMEM131 SFI1 CTDP1 DIP2C ENSG00000224786 UBR7 ENSG00000262660 AC106028.2 CPEB3 ENSG00000249572 ARHGEF2 AC068675.1 BSG NUDT11 ORC4 RPS24 FUT8 SNHG10
IGFL3 AC092747.1 RPS13 DHFR CD24 RECQL5 EZR C1QTNF6 UNC13D RN7SK AC098934.4 MTARC2 KANSL1 PLEKHA6 KCTD20 MZT1 ENSG00000203441 ATG9B LINC00184 ENSG00000260806 LPCAT1 LMBRD2 SNORD46 TXNDC15 SPATA13
PLXNC1 CPED1 LINC03146 SNORD65C STK10 CYTH2 DDX24 MIR4674 SDHC AL590644.1 DGKI AC079384.1 WWC2-AS1 ADAM10 SCOC ZNF578 TMEM147-AS1 ADRA1D AC092142.2 IFT46 COX10-DT AC027307.3 UBE2C RCBTB2 RB1CC1
PPAT EPM2AIP1 AC024475.1 SFT2D1 MRPL20 SLC16A3 AKR1C3 RNA5SP489 WBP2NL EBPL CRLS1 LOC105375070 FXYD6 SMPD2 AC097641.2 PPP2R5E ZDHHC12 RXYLT1 JMJD6 SNAP29 SIRPB2 PSMB8-AS1 ENSG00000236751 ZNF655 ENSG00000235084
MYOM3 LRRC8E DAPK1 RPUSD1 NDUFAF6 APOBEC3C POLR1A ENSG00000256292 ATP10D MIR421 MIR4799 PHF21A CCDC162P PTGER1 HIPK2 MTIF3 SERPINH1 AL138762.1 ENSG00000205105 ENSG00000232065 COX6B2 TMEM169 DNAH7 ENSG00000218725 LOC105372041
RNU6-1276P PC SYT5 MAP1LC3B RNU6-463P LINC02453 DICER1-AS1 AC131254.2 CHMP5 ADISSP LINC02445 EFCAB6-DT LINC00928 AL110292.1 ENSG00000251001 TMPO ABCC3 GEN1 FRS3 LTAP1 PPIG RPL27P3 GDI2 SMARCA2 ENSG00000236307
TTC19 CD52 SACK1A BIRC3 LINC01686 ZCCHC17 SMAD2 DPP8 SH3BGR ENSG00000276141 AL133520.1 KLHL41 LINC02366 KCNIP2 UBE3C FOXJ2 LOC100507053 DNAJC5 SCO1 CDKN3 DCLRE1B RPGR TMEM258 LEMD3 GALNT10
DPY19L3 SLC2A3 EFNA3 ENSG00000271200 SLC60A2-DT HNRNPA1P49 XRN2 MTBP GNL2 RPL34-DT RNU6-1298P SMG7-AS1 PIK3CD-AS1 LINC01012 LINC01915 AC073288.1 KCP LAS1L ARMC7 ENSG00000233730 ENSG00000280352 MRPL30 MYL2 NOL3 POLK
ENSG00000279690 OLFML3 SLC26A11 ENSG00000248461 UQCRQ ENSG00000270330 H2BC26 TRAJ18 ZNF234 TRIB1 PRKAB1-AS1 ACCSL FJX1 ENSG00000254692 ASB8 ENSG00000231584 ZNF814 ENO2 H2AC10P MIR4466 NUMA1 MTND1P15 ENSG00000170919 ENSG00000277466 ENSG00000226212
KIFC2 AC020978.4 C12orf76 COQ8B TMEM44 MIR3978 AC068722.2 RGS16 CXCR6 CHAC2 ELN-AS1 RGS9 ARL17B PDP1 ZFP3-DT SUGT1-DT AC105362.1 IGFLR1 WAPL MOV10L1 SLF1 KCTD21 PCSK7 H2AC6 ZNF609
PRKAR1AP1 ZNF576 AC023442.3 C5orf24 ENSG00000252284 DHRS4-AS1 AC097724.1 HHEX UBE2N PPP1CA PPP2CA SLC12A9 RABEPK PELP1 NDFIP1 ENSG00000283147 RASA1 CDK20 MRPS12 UPF1 AUNIP IARS2 TCEAL3 ADAM12 LINC01751
PPP5D1P LRRC8B GPC1 CWC22 ENSG00000256825 CES4A LENG8-AS1 ENSG00000270982 ARHGAP17 TMEM79 ANKRD27 SNRPE AC005355.1 ZNF225-AS1 ENSG00000272916 CIPC LOC105372725 RNU6-1131P LOC124909383 TRG-AS1 PPFIBP1 PSMD4 NXPE2 NDUFB2 ORMDL3
AP000757.2 PIK3R3 ZNF223 LOC102724087 ACADM MBD4 ENSG00000267194 MT-CO1 EHF FCRL2 TMC6 PDIK1L AC079915.1 TRIO AP4E1 ICE2 MYC UBAP1 SLC7A7 DTWD2 RNA5SP60 WEE1 NRAV CAV1 AFAP1-AS1
CCDC88B WDFY3-AS2 CASKIN2 RXRA HIC1 EIF4G2 ENSG00000268230 FOSB ENSG00000256837 LYZL2 SYT9-AS1 ACTA2 ERAP2 GABRE LINC02676 ALMS1 HOXA10 LOC124902096 SMTN AL078612.1 LOC107984195 MAP3K3 RBM48 BCL10 AP2M1
UBP1 ENSG00000271099 MKNK2 FOXP2 MIR8073 DFFA SCN3A ENSG00000267598 SELENOO MTMR14 LINC02898 THAP7 TOP1 HCCS-DT RNASE4 SGPL1 LINC00460 AP000894.4 AASDHPPT COMMD4 MRPL54 MRNIP-DT RPL14P3 LTBP3 SHOC2
NREP MIR6888 MIR7848 DHX36 MCM3 MYL12A MAGT1 AC009126.1 LITAF CDK19 ZNF570 EML5 ARAP2 AC010336.1 ESCO2 AC089998.4 PBX3 FMO9P AC001226.1 LINC03100 LSM12 DHDDS MIS18A AL606519.1 KCNJ5-AS1
ENSG00000272693 MEGF10 LRRC70 GLCE ENSG00000213148 KATNBL1 ENSG00000272677 TAT-AS1 WRAP53 SPATA17 GLCCI1 RMP24P1 TRIM52 CCNL1 ENSG00000197943 RNF141 TRBV25-1 THAP12 AGBL5 SAMD5 RPL23AP82 TTC28-AS1 MBD2 BCL7A GADD45A
CD274 ENSG00000266981 RABEP1 TMEM216 FANCI BCKDHB HOOK2 RAD18 RNU6-1021P SBDSP1 SLC30A6-DT LINC00466 MLKL HAS3 ENSG00000249312 ENSG00000227160 ZNF8-DT MIA2-AS1 ENSG00000231764 ANKRD49 AJ009632.2 TMBIM1 GOLGA4-AS1 ISG15 CAAP1
AL645608.2 JAZF1 C9orf85 ADGRG6 ACSM4 ENSG00000223508 WDFY2 VSIG1 DUSP8 AC015802.5 MIEF1 LGR5 DGLUCY LAMA4 SLC22A4 SORD2P FMNL2 RPE JADE2 BRD8 ENSG00000241146 MED11 GNB2 RBM41 RN7SL241P
CLPSL1 RECQL4 AL445531.1 ENSG00000272752 RANBP3-DT MIX23 SPC25 TNKS INGX NKAIN1 AL353740.1 EPC2 ENSG00000214106 COPE MFAP2 ENSG00000236248 ENSG00000215367 PEX11G CD63 AC020900.1 RLIM DEFB104A EXOSC8 KIF21B BICD1-AS1
ENSG00000260706 H3-3B EAPP TEX14 LOC283683 ARL4A ZNF721 MYO1F STX18 SIGLECL1 AC112219.2 SAT2 ENSG00000218996 ARTN PTTG1 ITGA2-AS1 HECW2-AS1 NFRKB ENSG00000254791 JUND GCLC TRIM2 ENSG00000270419 C17orf100 BRIP1
USP53 ENSG00000267318 CPD TMEM219 RIOX2 ZC3H6 KRI1 ENSG00000245958 RN7SL832P AC008764.6 TCAM1P CD74 AL353708.3 RIT1 ENSG00000244167 POLG2 AC083801.2 CHD1 NRM SNORA23 NAB2 DYRK3 CAV2-DT SEPTIN5 TMEM9B
AFF3 GNAL MRPL43 ENSG00000253434 ACAA2 OMA1 PHB1P9 RNF123 AC013394.1 FAHD1 AC009630.2 TRA2A NASP PGLS DNAJC14 AL512288.1 ENSG00000254893 PIGBOS1 DBNDD1 KLF5 LAMA5-AS1 MYO18B ENSG00000219487 PCGF3 DNAJA1
RBBP5 ADAMTS7P4 SAP130 ENSG00000272980 HEPACAM2 CFL1 LOC124900886 OTULIN-DT MED15 ALB RPAP1 SMC3 DCAF13 SBK1 CALY LOC124902629 ENSG00000273249 ADGRL1 RNA5SP146 SLC71A2 RN7SL774P ENSG00000257649 SSR1 AC121338.2 AMN
ACAN CZIB POLR2B ZC3H3 MTPAP BICD1 TK1 COTL1 TMC7 AC090115.1 ENSG00000278991 ENSG00000227014 AC245041.2 CACNB4 MARK2 HCG25 UNG AC022098.4 AC005908.2 TTC6 C4orf33 HSPA14 ARL14EP SMCO2 RN7SL63P
CCDC121 RNF14 EXO5 ENSG00000259347 CMC1 VLDLR-AS1 TRNAU1AP SPATA4 IGHVIII-13-1 DDAH2 BCL6 LINC01227 TLE4 SAP30BP-AS1 RPL17 ENSG00000240429 KPNB1-DT ENSG00000283451 TMEM184A SLC26A7 AC004691.1 CD81-AS1 FUBP3 MUC1 ZBTB11-AS1
RN7SKP168 KLRC1 PPP1R12A ENSG00000222397 SLC35C1 CGGBP1 SLC2A14 GCHFR CLN5 RASSF4 EFCAB7 ANKRD42-DT ZFP69B AC009955.4 GNAO1 RHPN1 SNAPC2 FRAT1 SLC10A6 DTHD1 ZNF585B BRI3 TMC8 TMEM87B RNU6-218P
AC011450.1 ZNF426 MVB12B ENSG00000235811 ZNF687 NUDT8 AP005264.4 APOH ENSG00000258611 LCA5 OTULIN ENSG00000228175 LINC00689 INTS6 CFAP97 STARD4 ENSG00000275372 ENSG00000248807 RBL2 PUS10 ZNF226 COL6A4P1 NECAP2 SDHAF2 ENSG00000255465
AAMDC AGBL1-AS1 AC000123.1 POLR2H ZNF232-AS1 ENSG00000260404 LOC101927259 ENSG00000229388 ABI3BP HEG1 MIR4500HG HEATR3 AC097461.1 JUP COPS8-DT AP4S1 PIDD1 PM20D2 ENSG00000280104 RAB11FIP5 KISS1 AC123595.1 ARAP2-AS1 SIVA1 F13A1
UTP11 FNDC3A TRIOBP PRPF18 AL451085.1 ENSG00000275693 ECHDC1 C1QTNF5 LINC01359 YIPF2 PPFIA3 RETREG2 AC127024.3 H6PD RAB40A RN7SKP244 ERBB3 IKZF3 ENSG00000260350 PTPRC MAPK14 EPB41L3 MIR130AHG ELAC1 GLA
MTCO1P49 HDHD5-AS1 ENSG00000228144 GCKR UBE2E3 AC135166.1 ZFYVE16 ENSG00000230137 CDC5L APOLD1 SEC24B DFFB CEP57 H2BC16P CD2BP2 AZIN1 CAMP AC022098.2 PHLDB1 LYPLAL1-DT LDB1 CD27 HSPA1L MYL12B SQSTM1
ENSG00000259630 ENSG00000273049 CRYGS MKRN3 AC012306.2 CNKSR1 EEF1GP3 FBXO28 AL445309.1 RAPGEF3 ENSG00000254552 PA2G4 TRBJ1-2 TBC1D23 SIN3B RAB28 RASAL2 MATCAP1 ZNF506 LAYN ENSG00000280649 GPC5 RNU1-1 TTC12 VBP1
RPL17P38 GATA1 EP300 ENSG00000277653 NCR3 CSRNP2 MIR142HG DDX19A-DT MIR7-3 SETD4 TNFRSF14 ANKRD40 KAT6B LOC124904546 MIR3190 ENSG00000282988 LCA5L ZNF326 PI4KA ELL ISG20L2 IL5RA CNTN2 ZNF678 REXO4
AP003059.2 CNOT2 ZNF26 FAM161A NOLC1 ARHGEF17-AS1 PLRG1 RPS15A PSMD8 MNAT1 ENSG00000234494 MCTS2 ARF4 FUT5 LINC00520 GABPB1 C6orf136 ENSG00000258777 CENPF C19orf38 PTPRK ANKRD36B CMTM3 PCDHB2 ARHGEF40
ZSCAN18 ENSG00000226803 UFD1 CARF LCDR ARL3 TMEM212 RNU6-39P TP53BP2 ENSG00000254860 SH3BGRL3 TNS2-AS1 TM4SF19 TBX3 SRP72 LDLR ENSG00000261202 LINC02499 TMEM116 ENSG00000267110 OTUB2 BTN2A2 WFDC3 MIR557 LINC02210
DPH2 FAM221A PRPF39 MIR6089 WDR45B ENSG00000280367 BCO2 FAM221B CDCA3 GAB1 KLKB1 GGCX LOC124903587 ZFP69 GPR180 JAM3 ENSG00000238045 CDK5 BCORL1 ACTMAP SEMA3F ENSG00000260565 FNDC11 LINC01630 XPNPEP1
RNVU1-22 ARHGAP30 CAMK2D SLC7A6 NHLRC1 MAP3K20-AS1 RANBP10 ZNF689 PRELID2 ENSG00000233847 FGA SOX2 PTGES3L ZNF8-ERVK3-1 KDSR-DT NARS2 CDC27 DAPK3 RPLP2 AL008718.2 LEO1 SSTR5-AS1 MIR27A SPNS1 RNVU1-19
KRT7-AS ENSG00000259098 ATP9B AC104695.4 LINC01826 ENSG00000279476 ARL8A ELMO1 NEIL2 RNU1-138P RTEL1-TNFRSF6B TRBV21-1 SNORA16A TMED1 HS3ST3B1 GUCY1B2 ENSG00000271040 LRRC31 DLX2 ZBED5-AS1 LINC02882 INTS6-AS1 RN7SL760P CAPRIN1 SLC43A1
TMEM161B RAB11FIP1 MFGE8 SERPINA1 FBXL9P ENSG00000271680 RANBP9 OTOP2 ENSG00000260984 RAB1B LPCAT3 POU6F2 GALNT11 PDHA1 AC093865.1 WDR19 SFTA2 MIR6790 ZSWIM9 ERAL1 TKFC HTR2B CSMD2 HGH1 LINC01932
PBRM1 TROAP FAXC AC008443.4 PRICKLE2-AS3 DNPH1 FBH1 MEIOB VPS18 SLC7A6OS LOC100128906 ENSG00000225978 MEIS3P2 C1orf220 RAB6A HJURP TAF10 ENSG00000231799 MAP1A COG3 VMA22 OTUD4 ENSG00000255835 FICD CD27-AS1
KPNA4 PAQR8 SLC28A3 KDM5C AL109741.3 AC024575.1 ENSG00000234816 CLASP2 WDR3 OSGIN2 LINC01506 ENSG00000280530 KLHL9 NUP98 TIMM10B SH3TC2 AC087190.1 SEPTIN7P12 NLRP2 SWAP70 PDLIM5 H2AC14 SIRAL1 AC078802.1 ENSG00000257497
SH2D7 DNM1L TRAF7 C6orf89 ZNHIT1 CYFIP2 FGF9 GRK5-AS1 CLPP ZNF490 SIAE MANF ZGPAT TMEM161B-DT BTBD1 NAV2 LMTK2 MAP3K5-AS1 ABI2 RPL7L1P8 MTND4P6 NUCB2 DNAJC10 INSL4 ENSG00000283189
PLEKHM1 APBB1 TATDN1P1 ZNF439 MYOM2 ENSG00000257818 AC087190.2 COX11 ECPAS NOSIP HAUS3 AC016394.2 RCCD1 ACBD5 BPIFC ARHGAP31-AS1 ANP32AP1 RAI14 BATF2 PMS2 CCNI MAST4 AL590666.1 POLR1E TFPI
WDR77 RAN ENSG00000267396 CYYR1-AS1 RNU6-938P ELOF1 MICAL1 PEX7 DICER1 USP1 RSPO2 CACNB3 TMEM267 METTL4 MKRN2 MBD6 FPR2 LZIC KBTBD8 HMGN2P26 FBXW4 DCTN6 KBTBD2 HCAR2 PPIL4
AC108449.2 CYTOR LMNA ABCF2 SCG5 UFC1 TMEM120B LAMA3 KMO IDI2-AS1 AC009118.2 CPEB1-AS1 LCE3D PATJ CDC42 DUSP19 NFKBIZ PTCH1 PDGFRB MAP7-AS1 RN7SL672P PTRH1 ENSG00000273734 LINC01990 GATA3
LOC105374971 SNU13 EFCAB14 BTLA PKP4-AS1 MRPS31P5 NRCAM SSR2 ALDOA MSH5 ZDHHC1 PCDH1 ENSG00000224988 IFT172 FAM220A ADAMTS4 C15orf62 TIMM21 ST3GAL3 TSKU-AS1 IPO5 ENSG00000224505 RN7SL592P MTND5P11 OOSP1P1
UBE2L5 RNA5SP441 VAMP1 EVI5L PLK2 CD22 MSANTD2-AS1 FLVCR1-DT RAD51C ZYX EEF1A1P23 GTPBP3 RRAGA ENSG00000254678 CTU2 RN7SL820P MYO3B-AS1 MT-TD ENSG00000259632 CD44 TLE2 MIGA1 MEST THBS1 ENSG00000269547
PRLR CBLN3 RAB8B LGR6 SNORD95 RBMS3-AS2 DGCR2 AC006449.6 ASAP1 ENSG00000267583 ADGRE1 SEMA4B PSMC3P1 DUSP22 SLC22A16 SBNO1-AS1 CDH16 NPNT AC092069.1 FRG1HP RNA5SP294 RPN2 ENSG00000232675 SCAF11 GLTC1
CYP26A1 TENT4A PNMT HDAC10 KIAA1958 ENSG00000224415 NDUFV3 TTYH3 ZNF41 PDRG1 RPL36 LOC100419318 PTPRH CXCL8 STON2 KIAA1586 SF3A1 ENSG00000225205 ENSG00000233058 PARP14 AF279873.3 AC073508.3 PITPNC1 EREG TDRKH
ZNF562 AD000671.3 RPS25 YAP1 ENSG00000227068 LDLRAD4 NICN1 HMOX1 SCN4A AMACR AL360012.1 MAGI1-AS1 PRRT2 AL592466.1 REX1BD PEX11A SNAP91 SMIM31 LINC03062 SLC35A2 TADA1 PRR15L KIAA1143 CLDN7 ADAMTS1
HMBOX1 LINC02864 SLC35B4 AC037486.1 AC016722.3 TRPV2 SERPINB8 FAM131B-AS2 TMEM144 AC245140.2 S100A5 PHOSPHO2 EVL TGFBR2 YPEL3-DT RAG2 WWTR1 PLIN2 SAMD3 MIR4690 STIL CARD6 ENSG00000181741 ENSG00000276991 NEURL3
ENSG00000280571 ENSG00000261553 BOD1L1 AC008686.1 FHIP1A KIF15 WASL-DT HOXB4 HIRIP3 EEF1G FPGT-TNNI3K RBM10 C8orf58 DNAJA2 OAT EFR3A ENSG00000281772 ANKRD36 ADGRE5 TPD52 CYP2U1 ITGB1BP1 KLK10 ENSG00000225807 BLOC1S2
CFL1P1 LRTM1 AAMP IL17C ENSG00000267174 TLDC2 CCR5 LINC01929 PTCSC2 VARS2 LINC02328 RPL36AP14 PNRC2 NPW ZNF596 DHX34 YWHAH RCOR3 RPL34 AC068985.1 SYCE3 LOC101928994 RNU6-1230P ENSG00000237021 RNU6ATAC2P
LINC02434 IL10RB TMEM214 FBXO46 MRPS30-DT AC063923.2 ZNF594 TAF7 SLC38A9 ENSG00000283234 MAPK15 ENSG00000223509 ATP5PDP3 AC139718.2 LAX1 MAD1L1 CHD2 IL17RD HDLBP TIAL1 ADCY4 ENSG00000224220 MATR3 ENSG00000257924 H2BC8
ENSG00000258982 ZPR1 ZNF45 LINC01823 ENSG00000262728 CAPN8 ENSG00000253997 RANBP3 PRC1 CYB5R4 VPS37A RPS6KC1 CRISPLD1 GSTA4 FUNDC1 ENSG00000280778 PTPDC1 ENSG00000274414 RGS9BP RASGEF1C ENSG00000229539 RN7SKP9 RNA5SP38 AC019131.1 MYBPC1
MIR4437 MPZL3 AFTPH KLB SFRP4 AC128709.1 WDR45 ANGPTL2 SFSWAP LOC124901405 HSPBP1 NFYC COXFA4 TLN2 SAMD13 AC009961.1 AC002558.3 CDK10 ARHGEF12 ENSG00000250762 SRP19 ENSG00000179362 RPS17 ZNF296 DGKQ
AC074327.1 ZNF786 RPL17P41 DIAPH3-AS1 PEX14 CEP72 HLA-C AC026355.3 POGZ RNU6-833P CLOCK HIST1H3B SLC7A5P1 B3GALT4 JARID2 SLC16A13 LRRCC1 H2AC4 CIDEB CHRM3-AS2 DDX25 AC018521.3 AL354707.1 UBTF CCNI2
LOC102724159 SREBF2 SLC2A6 SZRD1 ENSG00000249738 CHAC1 ENSG00000226054 NUP153 ENSG00000259799 CDKN1B CRACDL STAC3 PPIAP63 NPRL2 CASP8AP2 AP003555.1 ENSG00000124593 PRDX1 CXCR5 ENSG00000248925 PMS2P4 GLUD1P3 C19orf44 METTL25 RNU6-560P
SLC38A1 ENSG00000275103 DMTF1 LOC124906209 ENSG00000238221 ARHGAP26 RBCK1 RNVU1-7 SLC67A1 AC108693.2 BCL7B TRAJ22 NUP85 STARD5 NT5C2 RITA1 XPOT PSMD7 AL137071.1 GOT2 CAVIN3 CFAP410 SLC39A4 HCG20 ANAPC15
SIGMAR1 NPC2 RNU6-1216P ACTG1P25 PKIA GLB1L2 RNF4 LOC105371240 OIP5 ZEB2 RIMKLB BAP1 AL033384.1 LOC101928417 CRNKL1 ENSG00000225511 ENSG00000257052 PLCG1 BAZ1B TPM4 LINC02029 ENSG00000233974 ALG11 R3HDML-AS1 ARHGEF38
ABHD10 SEC13 DHODH ENSG00000214796 LINC02980 AGL BANF1 ENSG00000279962 MTAPP2 TMC1 PHC1 ENSG00000105889 PLEKHJ1 NAT9 TOMM5 SPRED2 WASHC2A ENSG00000262001 ZNF692-DT ZXDB ZWINT THG1L TENT5C-DT BIRC5 ENSG00000242337
ZAR1L PDE4C YIPF7 MUC19 PHF8 AC020558.1 ENSG00000248278 ENSG00000226944 ENSG00000257489 RUFY2 PPIE AL031432.3 DBR1 RAP1GDS1 CARNMT1 ENSG00000267265 PLK3 ENSG00000216331 SPRR2D LINC02210-CRHR1 AC145285.3 OR4A7P ENSG00000255292 ENSG00000253133 ENSG00000237719
STEAP2 NAV3 TNFRSF10B RNU4-83P NRXN1 AL445933.2 ENSG00000237990 KCNK15 CC2D1A CTNND1 RIF1 MIR23A HMGN5 GALNT7 AC012055.1 RNA5SP324 CBX4 ENSG00000205794 PRSS22 MIR4434 CORO2A AEBP2 LRRC49 AC012409.4 ATG3
NHLRC2 C4BPB WDR7 ENSG00000233626 HLA-F DDX3X FAP CPEB2 ZFAND3 POC1A KDELR1 GPS2 TCF7L2 GAS2L3 FTLP10 MIR3651 TMEM87A MYL6B ENSG00000234076 VWF AC022903.1 ENSG00000258285 ENSG00000225506 MYCT1 GOLGA5
ARRDC1 ENSG00000218213 CDH26 ENSG00000225407 PLEKHA8 VNN2 ARL8B MRPL9 CCNE2 RIOK2 ENSG00000251011 ZNF184 MCRIP1 ARHGAP28 AL118558.3 OGG1 SLAIN2 TYW5 DUSP23 LOC124904795 ZNF318 ZNF91 FGD5-AS1 AL133268.3 METTL23
SKA2 BNC2 SAA2 GLI1 TMEM170A ETS1 AOX1 AC026191.1 RNA5SP245 PET117 BCL2L12 ENSG00000258101 RPN1 CCDC142 AL590133.1 JRK C12orf57 ENSG00000271784 ENSG00000214035 AC008440.3 SYN1 ENSG00000270954 TMEM147 AL139424.1 PRPF6
SH3TC2-DT AL359878.1 LOC124903567 NFE2 PAOX ZNF146 SEC22A RNU6-411P ENSG00000232175 AL137856.1 IGFBP6 DPP3 ABCA5 CRADD PLXNA2 EPGN P2RY10 TMEM243 LOC122526780 VWA2 GYPB PTPN7 VRK3 SNHG32 CEACAM21
CALM2 TESK2 AHSA1 ENSG00000279306 XAB2 ENSG00000225720 LMAN1L NCF4 ENSG00000230428 PLGRKT PHKG2 VPS37D MYO6 FLT3LG AC022400.4 CHIC1 POLE SNORD114-28 GORAB-AS1 USP21 ARMH1 HAND1 AL590302.1 HMCES ISCA1
PGBD2 GCNT3 CCT6B DNM2 SRC PATL1 RNA5SP392 LYPLA2 RAVER1 MAP3K13 AC027682.2 F2R FABP5 SUFU OR5AK4P KLF6 AC093503.2 AL162171.1 PGBD4 GIMAP6 LMAN2 ADAM9 CSRNP3 CFAP299 BCAT1
LOC105371734 FBXO31 EPHA1 AC012213.4 EPHB1 AC254629.1 FOXM1 MIR3143 FKBP7 ELOVL7 COX17 ZNF862 ZKSCAN2-DT GATA6 AC100839.2 EXOSC9 AC009088.2 ENSG00000258674 NXPE1 RELN GASK1B AC022916.4 IGHVIII-5-1 DDX11 CFAP65-AS1
IL1R1 LOC124903629 CAPG C14orf119 AC113192.3 TMEM277P ZNF669 ZNF354A LNCOG LOC101927269 RNU6-316P RPS17P7 CD36 ENSG00000267140 KANK3 MPZ MIR6083 SFTPA2 MIR4439 ENSG00000270504 SLFN5 CCDC69 MAP2K4P1 LBX2 AC007493.2
LOC105369306 ADAP1 WDR20 STOM MIR6133 CHST4 NFATC3 TRAPPC8 RNU6-394P NADK2 CCDC15 GCAWKR AC136475.3 AL139099.4 BCAR1 H3C4 ENSG00000258851 RNA5SP277 ACTN1-DT PTMA MORN5 AC017083.1 CYP2B6 AC008764.7 SNORD12C
PRR16 TOR1AIP2 ZFP36L1 ENSG00000260031 SFXN2 MIR145 RPS20 DTWD1 UFM1 ADM LINC01909 ENSG00000233937 EME2 AC138512.1 ERMAP LINC03011 C1orf105 OSM PIGM IER2 ZBTB17 MPP7 ASTN2 ABCA15P CBX6
SYT7 AL731577.2 LMO7 MIR3174 BNIP1 LINC03009 ENSG00000234872 TUFT1 TRAK1 ZNF691 AL157813.1 MIR3181 MRPS11 ZEB2-AS1 RNU1-5P CPA6 CD3G HEXIM2-AS2 SLC5A6 TRAPPC9 RBM38 ARHGAP32 ENSG00000223910 AC105094.2 AGPAT1
ENSG00000258568 YKT6 NAA35 ENSG00000230290 AC104534.1 AC104961.1 TRAJ35 UBN1 PGM2L1 GPR137C FXR1 NHLRC3 ENSG00000269307 ANAPC7 PRR13 ENSG00000272455 MIR505 ZNF564 PHF6 ENSG00000251438 NCKAP5L PHLDA3 SPEF2 AL844908.2 MRPL19
MED10 IMPACT AC074050.2 SUPT4H1 SPINT2 C4orf46 DYNC1I1 DCAF7 VIL1 AC008280.3 ENSG00000228167 ARID3A C22orf46P ENPP2 ENSG00000270604 AL035541.1 AC016550.3 C10orf88B CHN2 ENSG00000151611 SELE ERMN SIPA1L1-AS1 ARHGAP15 MRPL2
PTK2B FAM86C1P EPB41L2 ENSG00000273270 PNOC ENSG00000249743 NEMP2 ENSG00000283393 RCOR1 ULK3 PDIA3 ENSG00000241143 PARD6B AK4 ARHGAP42-AS1 CYP27A1 LAMTOR5 ABT1 ABCC5-AS1 FGR ENSG00000255198 TATDN3 TDO2 HTD2 MCEE
WDR70 AL158817.1 AMOTL1 LINC00561 NOP53 RNU4-2 TSEN54 LOC124900560 ZNF143 SRMS FCGRT VAMP7 MPHOSPH6 MIR9-1HG PMAIP1 HS1BP3-IT1 NEDD4 VPS26A AC010983.1 ACVR1 RNU11 LOC105375743 KIZ RRP9 MST1L
NUP88 RN7SL446P AC116021.1 LOC101926964 LINC02404 TRPV3 AC105105.2 ENSG00000248180 ENSG00000233246 ENSG00000280326 RTN3 LIMS2 HAS2 MOGS ERO1B RNF114 DEDD2 ANKHD1-DT RBBP4 ENSG00000140650 IFT27 HAX1 EMX1 SH3RF2 MRPS31
LOC105369728 MIR3667HG ZNF503-AS1 SPRYD7 UCHL5 ENSG00000239523 TPP1 ENSG00000228639 SLC25A32 AL359636.1 ENSG00000187695 RPP30 ENSG00000259609 INAVA SLC33A2 MAP4K3 DENND2B RN7SL541P LOC124900240 AC092265.1 TCTN3 PAPSS1 PLTP C1orf50 LNX1-AS1
FAM186A PCGF2 MRPL17 PRPS1 ASPSCR1 ISY1-RAB43 DXO H2AC16 CEP164 RAB18 FBXO4 IGLV6-57 PSMA6 SAR1A LINC01676 RUBCNL CHRNB4 ZFTRAF1 LRRC8A COX6B1 PPP6R3 ZNRD2 ENSG00000225981 PLB1 CANX
